Organism: Rattus norvegicus
Source: miEAA, GO Annotations indirect mature

microRNAs (1):
rno-miR-152-3p

microRNA set: negative regulation of defense response to virus (GO:0050687)
